# positive regulation of inflammatory response

Organism: Homo sapiens
Source: Harmonizome dataset GO Biological Process Annotations 2023
Set type: biological process
Association: gene-biological process associations from curated gene annotations
Measurement: association by literature curation

Any process that activates or increases the frequency, rate or extent of the inflammatory response. (Gene Ontology, GO_0050729)

Genes (105):
ABCC1, ADAM8, AGT, AGTR1, AIM2, APP, C2CD4A, C2CD4B, CAMK2N1, CASP1, CASP4, CCL1, CCL3, CCN4, CCR2, CD47, CD81, CEBPA, CREB3L3, CX3CL1, DDT, DEFB114, DHX9, EHHADH, ETS1,
FEM1A, GPR4, GPRC5B, GPSM3, GRN, GSDMD, HYAL2, IFI35, IFNG, IGF2BP1, IL12B, IL15, IL16, IL17RA, IL18, IL1B, IL2, IL21, IL23A, IL33, IL6, IL6ST, KARS1, LCP1, LGALS1,
LGALS2, LILRP2, MAPK13, MDK, MEFV, MGST2, MMP8, MYO1C, NAIP, NAPEPLD, NFKBIA, NFKBIZ, NINJ1, NKG7, NLRC4, NLRP1, NLRP10, NLRP12, NLRP3, NLRP6, NUPR1, OSM, OSMR, PDCD4, PDE2A,
PLA2G2A, PLA2G3, PLA2G7, PLCG2, PTGER4, PYCARD, RIPK1, RPS19, S100A12, S100A8, S100A9, SERPINE1, SETD4, SNCA, SNX4, TLR2, TLR3, TLR4, TLR7, TLR9, TNF, TNFRSF1A, TNFSF4, TNIP1, TRADD,
TSLP, VAMP7, VAMP8, WNT5A, ZP3

Link: http://amigo.geneontology.org/amigo/term/GO_0050729
